# Lens dislocation

Organism: Homo sapiens
Source: Enrichr library DisGeNET
Set type: genes associated with a disease
Resource: https://www.disgenet.org

Genes (23):
ADAMTSL4, MOCS1, TAP2, LTBP2, COL1A1, ASPH, C12orf57, TAPBP, PORCN, COL5A1, FBN1, COL5A2, MOCS2, TAP1, ADAMTS10, FBN2, AASS, CBS, SUOX, CPAMD8, ADAMTS17, COL11A1, B3GALT6
